# oxaloacetate metabolic process

Organism: Bos taurus
Source: Gene Ontology annotations
Aspect: biological process
Evidence codes: IBA biological aspect of ancestor; IDA direct assay; IEA electronic annotation; ISS sequence or structural similarity

The chemical reactions and pathways involving oxaloacetate, the anion of oxobutanedioic acid, an important intermediate in metabolism, especially as a component of the TCA cycle.

Genes annotated directly (3):
- FAHD2A (fumarylacetoacetate hydrolase domain containing 2A): involved in, IDA PMID:38287013; IEA
- PCK1 (phosphoenolpyruvate carboxykinase 1): involved in, IEA; ISS; IBA
- FAHD1 (fumarylacetoacetate hydrolase domain containing 1): involved in, ISS; IEA

Genes annotated directly: involved in, IBA (4):
MDH1B, NIT2, MDH1, PCK2

Identifier: GO:0006107
Synonyms: oxaloacetate metabolism
Parent terms: is a dicarboxylic acid metabolic process
